# calcium ion import into sarcoplasmic reticulum

Organism: Sus scrofa
Source: Gene Ontology annotations
Aspect: biological process
Evidence codes: IEA electronic annotation

The directed movement of calcium ions into a sarcoplasmic reticulum.

Genes annotated directly (1):
- ATP2A2 (ATPase sarcoplasmic/endoplasmic reticulum Ca2+ transporting 2): involved in, IEA

Identifier: GO:1990036
Parent terms: is a intracellular transport; is a sarcoplasmic reticulum calcium ion transport
